PMC2832126__F1
Homo sapiens, Harmonizome dataset PFOCR Pathway Figure Associations 2024

The multi-stage autophagic process (Pathway Figure Optical Character Recognition, )

Study: PMC2832126
Link: https://pfocr.wikipathways.org/figures/PMC2832126__F1.html
Set type: pathway
Association: protein-pathway associations extracted from figures in published literature
Measurement: association by literature curation

Genes (12):
PDK1, AMBRA1, BCL2, ATG5, ATG10, RHEB, ATG3, ATG7, ATG13, ATG12, UVRAG, PTEN
